Organism: Mus musculus
Source: Alliance of Genome Resources disease annotations
Evidence codes: IEA electronic annotation

Associated genes (1):
- B4galnt1 (beta-1,4-N-acetyl-galactosaminyl transferase 1): implicated via orthology, IEA based on B4GALNT1 (Hsa)

Disease: hereditary spastic paraplegia 26
A hereditary spastic paraplegia that has material basis in mutation in the B4GALNT1 gene on chromosome 12q13.
Identifier: DOID:0110777
Synonyms: autosomal recessive spastic paraplegia 26; autosomal recessive spastic paraplegia type 26; B4GALNT1-RELATED CONDITION; GM2 synthase deficiency; SPG26
Parent terms: is a autosomal recessive disease; is a hereditary spastic paraplegia
